Organism: Arabidopsis thaliana
Source: Gene Ontology annotations
Aspect: biological process
Evidence codes: IBA biological aspect of ancestor

Genes annotated directly: involved in, IBA (11):
APG12B, APG5, APG7, APG9, AT2G44140, AT3G18770, AT3G59950, AT4G30790, ATG12A, ATG13, ATG2

GO term: piecemeal microautophagy of the nucleus
Degradation of a cell nucleus by microautophagy.
Identifier: GO:0034727
Synonyms: PMN
Parent terms: is a microautophagy; is a nucleophagy
